Organism: Schizosaccharomyces pombe
Source: PomBase single-locus phenotype annotations (part 1 of 7)

Genes whose perturbation gives this phenotype (1519):
- aah2: aah2+ (wild_type, Overexpression, cell growth assay) PMID:21340088
- abz1: abz1delta (deletion, microscopy) PMID:20473289; abz1delta (deletion, microscopy) PMID:23697806
- aco1: aco1delta (deletion, microscopy) PMID:20473289; aco1delta (deletion, microscopy) PMID:23697806
- aco2: aco2+ (wild_type, Knockdown, cell growth assay) PMID:25724335; aco2delta (deletion, microscopy) PMID:20473289; aco2delta (deletion, microscopy) PMID:23697806; 2 more
- acr1 (RNA polymerase I upstream activation factor complex subunit Acr1): acr1delta (deletion, microscopy) PMID:20473289; acr1delta (deletion, microscopy) PMID:23697806
- act1: act1delta (deletion, microscopy) PMID:20473289; act1delta (deletion, microscopy) PMID:23697806; act1+ (wild_type, Overexpression, cell growth assay) PMID:8972853; 1 more
- adf1: adf1delta (deletion, microscopy) PMID:20473289; adf1delta (deletion, microscopy) PMID:23697806; adf1delta (deletion, cell growth assay) PMID:16467379; 3 more
- adk1: adk1delta (deletion, microscopy) PMID:20473289; adk1delta (deletion, microscopy) PMID:23697806; adk1delta (deletion, cell growth assay) PMID:8496185
- ags1: ags1+ (wild_type, Overexpression, cell growth assay) PMID:10087262; ags1delta (deletion, microscopy) PMID:20473289; ags1delta (deletion, microscopy) PMID:23697806; 2 more
- aim29 (protein aim29): aim29delta (deletion, microscopy) PMID:20473289; aim29delta (deletion, microscopy) PMID:23697806
- ala1: ala1delta (deletion, microscopy) PMID:20473289; ala1delta (deletion, microscopy) PMID:23697806
- alg1: alg1delta (deletion, microscopy) PMID:20473289; alg1delta (deletion, microscopy) PMID:23697806
- alg11: gmd3- (unknown, Not assayed or wild type, cell growth assay) PMID:11015724; alg11delta (deletion, microscopy) PMID:20473289; alg11delta (deletion, microscopy) PMID:23697806; 1 more
- alg13: alg13delta (deletion, microscopy) PMID:20473289; alg13delta (deletion, microscopy) PMID:23697806
- alg2: alg2delta (deletion, microscopy) PMID:20473289; alg2delta (deletion, microscopy) PMID:23697806
- alp1: alp1delta (deletion, microscopy) PMID:20473289; alp1delta (deletion, microscopy) PMID:23697806; alp1delta (deletion, cell growth assay) PMID:9450991; 3 more
- alp11: alp11+ (wild_type, Overexpression, cell growth assay) PMID:10473641; alp11-1-118 (partial_amino_acid_deletion, Not assayed or wild type, cell growth assay) PMID:10905343; alp11-924 (partial_amino_acid_deletion, Not assayed or wild type, cell growth assay) PMID:10905343; 3 more
- alp13: alp13delta (deletion, cell growth assay) PMID:33511417
- alp21: alp21delta (deletion, microscopy) PMID:20473289; alp21delta (deletion, microscopy) PMID:23697806; alp21delta (deletion, cell growth assay) PMID:10473641
- alp4: alp4+ (wild_type, Overexpression, cell growth assay) PMID:21340088; alp4delta (deletion, microscopy) PMID:20473289; alp4delta (deletion, microscopy) PMID:23697806
- alp41: alp41delta (deletion, microscopy) PMID:20473289; alp41delta (deletion, microscopy) PMID:23697806; alp41delta (deletion, cell growth assay) PMID:10683446
- alp5: alp5delta (deletion, microscopy) PMID:20473289; alp5delta (deletion, microscopy) PMID:23697806; alp5-1134 (amino_acid_mutation, Not assayed or wild type, cell growth assay) PMID:15483052
- alp6: alp6delta (deletion, microscopy) PMID:20473289; alp6delta (deletion, microscopy) PMID:23697806; alp6delta (deletion, cell growth assay) PMID:12618370
- alp7: alp7+ (wild_type, Overexpression, cell growth assay) PMID:21340088; alp7+ (wild_type, Overexpression, cell growth assay) PMID:17579515
- alr2: alr2delta (deletion, microscopy) PMID:20473289; alr2delta (deletion, microscopy) PMID:23697806
- amo1 (nuclear rim protein Amo1): amo1+ (wild_type, Overexpression, cell growth assay) PMID:21340088
- apc10 (anaphase-promoting complex substrate recognition subunit Apc10): apc10delta (deletion, microscopy) PMID:20473289; apc10delta (deletion, microscopy) PMID:23697806
- apc11: apc11delta (deletion, microscopy) PMID:20473289; apc11delta (deletion, microscopy) PMID:23697806
- apc13: apc13delta (deletion, microscopy) PMID:20473289; apc13delta (deletion, microscopy) PMID:23697806; apc13delta (deletion, cell growth assay) PMID:15060174; 1 more
- apc2: apc2delta (deletion, microscopy) PMID:20473289; apc2delta (deletion, microscopy) PMID:23697806
- apc5: apc5delta (deletion, microscopy) PMID:20473289; apc5delta (deletion, microscopy) PMID:23697806
- apm1: apm1-1 (partial_amino_acid_deletion, Not assayed or wild type, cell growth assay) PMID:15047861; apm1delta (deletion, cell growth assay) PMID:15047861
- arc1: sop2-1 (amino_acid_mutation, Not assayed or wild type, cell growth assay) PMID:8978670; arc1delta (deletion, microscopy) PMID:20473289; arc1delta (deletion, microscopy) PMID:23697806; 1 more
- arc2: arc2delta (deletion, microscopy) PMID:20473289; arc2delta (deletion, microscopy) PMID:23697806
- arc3: arc3+ (wild_type, Knockdown, cell growth assay) PMID:21449051; arc3delta (deletion, microscopy) PMID:20473289; arc3delta (deletion, microscopy) PMID:23697806
- arc4: arc4delta (deletion, microscopy) PMID:20473289; arc4delta (deletion, microscopy) PMID:23697806
- arc5: arc5delta (deletion, microscopy) PMID:20473289; arc5delta (deletion, microscopy) PMID:23697806
- arf1: arf1delta (deletion, microscopy) PMID:20473289; arf1delta (deletion, microscopy) PMID:23697806
- arg82: arg82delta (deletion, microscopy) PMID:20473289; arg82delta (deletion, microscopy) PMID:23697806
- arh1: arh1delta (deletion, microscopy) PMID:20473289; arh1delta (deletion, microscopy) PMID:23697806
- ark1: ark1::his3+ (disruption, Not assayed or wild type, cell growth assay) PMID:11950927; ark1-T7 (unknown, Not assayed or wild type, cell growth assay) PMID:21965289; ark1delta (deletion, microscopy) PMID:20473289; 3 more
- aro1: aro1delta (deletion, microscopy) PMID:20473289; aro1delta (deletion, microscopy) PMID:23697806
- aro2: aro2delta (deletion, microscopy) PMID:20473289; aro2delta (deletion, microscopy) PMID:23697806
- aro7: aro7delta (deletion, microscopy) PMID:20473289; aro7delta (deletion, microscopy) PMID:23697806
- arp2 (ARP2/3 actin-organizing complex actin-related protein subunit Arp2): arp2delta (deletion, microscopy) PMID:20473289; arp2delta (deletion, microscopy) PMID:23697806; arp2delta (deletion, cell growth assay) PMID:10588653
- arp3: arp3delta (deletion, microscopy) PMID:20473289; arp3delta (deletion, microscopy) PMID:23697806; arp3delta (deletion, cell growth assay) PMID:9765059; 4 more
- asa1: asa1delta (deletion, microscopy) PMID:20473289; asa1delta (deletion, microscopy) PMID:23697806
- ase1: ase1+ (wild_type, Overexpression, cell growth assay) PMID:21340088
- asf1: asf1delta (deletion, microscopy) PMID:20473289; asf1delta (deletion, microscopy) PMID:23697806; asf1delta (deletion, cell growth assay) PMID:11856374; 1 more
- asi1: asi1delta (deletion, microscopy) PMID:20473289; asi1delta (deletion, microscopy) PMID:23697806
- asp1: asp1(1-385) (partial_amino_acid_deletion, Not assayed or wild type, cell growth assay) PMID:33010152; asp1(1-385) (partial_amino_acid_deletion, Not assayed or wild type, cell growth assay) PMID:35012333; asp1(1-492) (partial_amino_acid_deletion, Not assayed or wild type, cell growth assay) PMID:33010152; 1 more
- atb2: atb2-983 (amino_acid_mutation, Not assayed or wild type, Plasmid maintenance assay) PMID:16394105; atb2-983 (amino_acid_mutation, Not assayed or wild type, cell growth assay) PMID:16394105
- atf1: atf1+ (wild_type, Overexpression, cell growth assay) PMID:8557039
- atm1: atm1delta (deletion, microscopy) PMID:20473289; atm1delta (deletion, microscopy) PMID:23697806
- aur1: aur1delta (deletion, microscopy) PMID:20473289; aur1delta (deletion, microscopy) PMID:23697806; aur1delta (deletion, cell growth assay) PMID:9472078; 2 more
- avt3: avt3+ (wild_type, Overexpression, cell growth assay) PMID:21340088
- bbl1: bbl1delta (deletion, microscopy) PMID:20473289; bbl1delta (deletion, microscopy) PMID:23697806
- bdp1 (transcription factor TFIIIB complex subunit Bdp1): bdp1delta (deletion, microscopy) PMID:20473289; bdp1delta (deletion, microscopy) PMID:23697806
- bet1: bet1delta (deletion, microscopy) PMID:20473289; bet1delta (deletion, microscopy) PMID:23697806
- bet3: bet3delta (deletion, microscopy) PMID:20473289; bet3delta (deletion, microscopy) PMID:23697806
- bet4: bet4delta (deletion, microscopy) PMID:20473289; bet4delta (deletion, microscopy) PMID:23697806
- bet5: bet5delta (deletion, microscopy) PMID:20473289; bet5delta (deletion, microscopy) PMID:23697806
- bfr2: bfr2delta (deletion, microscopy) PMID:20473289; bfr2delta (deletion, microscopy) PMID:23697806
- bgs1: bgs1delta (deletion, microscopy) PMID:20473289; bgs1delta (deletion, microscopy) PMID:23697806; bgs1-191 (amino_acid_mutation, Not assayed or wild type, cell growth assay) PMID:10545452; 2 more
- bgs3: bgs3-5A (amino_acid_mutation, Not assayed or wild type, cell growth assay) PMID:42786154; bgs3+ (wild_type, Overexpression, cell growth assay) PMID:21340088; bgs3delta (deletion, microscopy) PMID:20473289; 1 more
- bgs4: bgs4+ (wild_type, Knockdown, cell growth assay) PMID:24165938; bgs4delta (deletion, microscopy) PMID:20473289; bgs4+ (wild_type, Overexpression, cell growth assay) PMID:21340088
- big1: big1delta (deletion, microscopy) PMID:20473289; big1delta (deletion, microscopy) PMID:23697806; big1delta (deletion, cell growth assay) PMID:15797925
- bip1: bip1delta (deletion, microscopy) PMID:20473289; bip1delta (deletion, microscopy) PMID:23697806; bip1delta (deletion, cell growth assay) PMID:1373379
- bir1 (survivin Bir1): bir1-46 (amino_acid_mutation, Not assayed or wild type, cell growth assay) PMID:16199877; bir1delta (deletion, microscopy) PMID:20473289; bir1delta (deletion, microscopy) PMID:23697806
- bms1: bms1delta (deletion, microscopy) PMID:20473289; bms1delta (deletion, microscopy) PMID:23697806
- bos1: bos1delta (deletion, microscopy) PMID:20473289; bos1delta (deletion, microscopy) PMID:23697806
- bot1: bot1delta (deletion, microscopy) PMID:20473289
- bpb1: bpb1delta (deletion, microscopy) PMID:20473289; bpb1delta (deletion, microscopy) PMID:23697806; ods3-1 (amino_acid_mutation, Not assayed or wild type, cell growth assay) PMID:17130122
- bpl1 (biotin-protein ligase): bpl1delta (deletion, microscopy) PMID:20473289
- bqt4 (integral nuclear inner membrane protein Bqt4): bqt4delta259-383 (partial_amino_acid_deletion, Not assayed or wild type, cell growth assay) PMID:38825008; bqt4delta1-140 (partial_amino_acid_deletion, Not assayed or wild type, cell growth assay) PMID:38825008; bqt4deltaKSE (partial_amino_acid_deletion, Not assayed or wild type, cell growth assay) PMID:38825008; 2 more
- brf1: brf1delta (deletion, microscopy) PMID:20473289; brf1delta (deletion, microscopy) PMID:23697806
- brr2: brr2delta (deletion, microscopy) PMID:20473289; brr2delta (deletion, microscopy) PMID:23697806
- brr6: brr6delta (deletion, microscopy) PMID:20473289; brr6delta (deletion, microscopy) PMID:23697806; brr6+ (wild_type, Overexpression, cell growth assay) PMID:21340088
- brx1: brx1delta (deletion, microscopy) PMID:20473289; brx1delta (deletion, microscopy) PMID:23697806
- bst1: bst1+ (wild_type, Overexpression, cell growth assay) PMID:21340088
- bud32: bud32delta (deletion, microscopy) PMID:20473289; bud32delta (deletion, microscopy) PMID:23697806
- bur6: bur6delta (deletion, microscopy) PMID:20473289; bur6delta (deletion, microscopy) PMID:23697806
- byr4: byr4delta (deletion, microscopy) PMID:20473289; byr4delta (deletion, microscopy) PMID:23697806; byr4delta (deletion, cell growth assay) PMID:8682866
- cab4: cab4delta (deletion, microscopy) PMID:20473289; cab4delta (deletion, microscopy) PMID:23697806
- cab5: cab5delta (deletion, microscopy) PMID:20473289; cab5delta (deletion, microscopy) PMID:23697806
- cam1 (calmodulin): cam1-E4 (amino_acid_mutation, Overexpression, cell growth assay) PMID:7657644; cam1-E3 (amino_acid_mutation, Overexpression, cell growth assay) PMID:7657644; cam1-E0 (amino_acid_mutation, Overexpression, cell growth assay) PMID:7657644; 2 more
- cam2: cam2+ (wild_type, Overexpression, cell growth assay) PMID:21340088; cam2delta (deletion, cell growth assay) PMID:21693583
- cbc1: cbc1delta (deletion, microscopy) PMID:20473289; cbc1delta (deletion, microscopy) PMID:23697806
- cbc2: cbc2delta (deletion, microscopy) PMID:20473289; cbc2delta (deletion, microscopy) PMID:23697806
- cbf11: cbf11delta (deletion, cell growth assay) PMID:38359013
- cbf5: cbf5delta (deletion, microscopy) PMID:20473289; cbf5delta (deletion, microscopy) PMID:23697806
- cbh1: cbh1+ (wild_type, Overexpression, cell growth assay) PMID:21340088
- cbp1: cbp1+ (wild_type, Overexpression, cell growth assay) PMID:21340088
- cbr1: cbr1delta (deletion, microscopy) PMID:20473289; cbr1delta (deletion, microscopy) PMID:23697806
- cca1: cca1delta (deletion, microscopy) PMID:20473289; cca1delta (deletion, microscopy) PMID:23697806
- cca2: cca2delta (deletion, microscopy) PMID:20473289; cca2delta (deletion, microscopy) PMID:23697806
- cct1: cct1delta (deletion, microscopy) PMID:20473289; cct1delta (deletion, microscopy) PMID:23697806
- cct2: cct2delta (deletion, microscopy) PMID:20473289; cct2delta (deletion, microscopy) PMID:23697806
- cct3: cct3delta (deletion, microscopy) PMID:20473289; cct3delta (deletion, microscopy) PMID:23697806
- cct4: cct4delta (deletion, microscopy) PMID:20473289; cct4delta (deletion, microscopy) PMID:23697806; cct4delta (deletion, cell growth assay) PMID:12618370
- cct5: cct5delta (deletion, microscopy) PMID:20473289; cct5delta (deletion, microscopy) PMID:23697806
- cct6: cct6delta (deletion, microscopy) PMID:20473289; cct6delta (deletion, microscopy) PMID:23697806
- cct7: cct7delta (deletion, microscopy) PMID:20473289; cct7delta (deletion, microscopy) PMID:23697806
- cct8: cct8delta (deletion, microscopy) PMID:20473289; cct8delta (deletion, microscopy) PMID:23697806
- cdc1: cdc1-A3 (amino_acid_mutation, Overexpression, cell growth assay) PMID:19686603; cdc1-J22 (amino_acid_insertion, Not assayed or wild type, cell growth assay) PMID:19686603; cdc1-E9 (amino_acid_insertion, Not assayed or wild type, cell growth assay) PMID:19686603; 22 more
- cdc10: cdc10delta (deletion, microscopy) PMID:20473289; cdc10delta (deletion, microscopy) PMID:23697806; cdc10delta (deletion, cell growth assay) PMID:7739540; 5 more
- cdc11: cdc11-SB1 (unknown, Not assayed or wild type, cell growth assay) PMID:9649519; cdc11-SB7 (unknown, Not assayed or wild type, cell growth assay) PMID:9649519; cdc11-SA7 (unknown, Not assayed or wild type, cell growth assay) PMID:9649519; 9 more
- cdc12: cdc12delta (deletion, microscopy) PMID:20473289; cdc12delta (deletion, microscopy) PMID:23697806; cdc12(FH1FH2-2) (partial_amino_acid_deletion, Overexpression, cell growth assay) PMID:12796476; 1 more
- cdc123: cdc123delta (deletion, microscopy) PMID:20473289; cdc123delta (deletion, microscopy) PMID:23697806
- cdc13: cdc13delta (deletion, microscopy) PMID:20473289; cdc13delta (deletion, microscopy) PMID:23697806; cdc13delta (deletion, cell growth assay) PMID:12618370; 3 more
- cdc14: cdc14-SA2 (unknown, Not assayed or wild type, cell growth assay) PMID:9649519; cdc14+ (wild_type, Overexpression, cell growth assay) PMID:8334307; cdc14delta (deletion, microscopy) PMID:20473289; 4 more
- cdc15: cdc15-PD2 (unknown, Not assayed or wild type, cell growth assay) PMID:10924454; cdc15-C5 (nucleotide_mutation, Not assayed or wild type, cell growth assay) PMID:9649519; cdc15-PD (unknown, Not assayed or wild type, cell growth assay) PMID:10924454; 4 more
- cdc16: cdc16delta (deletion, microscopy) PMID:20473289; cdc16delta (deletion, microscopy) PMID:23697806; cdc16::ura4+ (disruption, Not assayed or wild type, cell growth assay) PMID:8334988; 3 more
- cdc17: cdc17-K42 (amino_acid_mutation, Not assayed or wild type, cell growth assay) PMID:34292936; cdc17-K42 (amino_acid_mutation, Not assayed or wild type, cell growth assay) PMID:10224243; cdc17-K42 (amino_acid_mutation, Not assayed or wild type, cell growth assay) PMID:14752051; 16 more
- cdc18: cdc18delta (deletion, microscopy) PMID:20473289; cdc18delta (deletion, microscopy) PMID:23697806; cdc18delta (deletion, cell growth assay) PMID:7916658; 26 more
- cdc2: cdc2-D152K (amino_acid_mutation, Not assayed or wild type, microscopy) PMID:8437586; cdc2-D152N (amino_acid_mutation, Overexpression, microscopy) PMID:8437586; cdc2-E51D (amino_acid_mutation, Overexpression, microscopy) PMID:8437586; 17 more
- cdc20: cdc20-M630G (amino_acid_mutation, Not assayed or wild type, cell growth assay) PMID:22144917; cdc20-ct1 (amino_acid_mutation, Not assayed or wild type, cell growth assay) PMID:22718908; cdc20-3 (partial_amino_acid_deletion, Not assayed or wild type, cell growth assay) PMID:9356477; 8 more
- cdc22: cdc22::ura4+ (disruption, Null, cell growth assay) PMID:8479429; cdc22delta (deletion, microscopy) PMID:20473289; cdc22delta (deletion, microscopy) PMID:23697806
- cdc23 (MCM-associated protein Mcm10): cdc23-CD4 (partial_amino_acid_deletion, Not assayed or wild type, cell growth assay) PMID:12604790; cdc23delta (deletion, microscopy) PMID:20473289; cdc23delta (deletion, microscopy) PMID:23697806; 6 more
- cdc24: cdc24-G1 (nucleotide_mutation, Not assayed or wild type, cell growth assay) PMID:9649516; cdc24-ts (amino_acid_mutation, Not assayed or wild type, cell growth assay) PMID:27729451; cdc24delta (deletion, microscopy) PMID:20473289; 4 more
- cdc25 (protein tyrosine phosphatase Cdc25): cdc25delta (deletion, microscopy) PMID:20473289; cdc25delta (deletion, microscopy) PMID:23697806; cdc25-M51 (unknown, Not assayed or wild type, cell growth assay) PMID:7217015; 2 more
- cdc27 (DNA polymerase delta subunit Cdc27): cdc27-D1 (partial_amino_acid_deletion, Overexpression, cell growth assay) PMID:10698951; cdc27-D1 (partial_amino_acid_deletion, Not assayed or wild type, cell growth assay) PMID:15576681; cdc27(1-149) (partial_amino_acid_deletion, Overexpression, cell growth assay) PMID:10698951; 13 more
- cdc28 (ATP-dependent RNA helicase Cdc28): cdc28delta (deletion, microscopy) PMID:20473289; cdc28delta (deletion, microscopy) PMID:23697806; cdc28delta (deletion, cell growth assay) PMID:8862522
- cdc3: cdc3-124 (amino_acid_mutation, Not assayed or wild type, cell growth assay) PMID:10588653; cdc3-124 (amino_acid_mutation, Not assayed or wild type, cell growth assay) PMID:8978671; cdc3-124 (amino_acid_mutation, Not assayed or wild type, cell growth assay) PMID:20805322; 6 more
- cdc31: cdc31-1 (amino_acid_mutation, Not assayed or wild type, cell growth assay) PMID:12857865; cdc31delta (deletion, microscopy) PMID:20473289; cdc31delta (deletion, microscopy) PMID:23697806; 3 more
- cdc37: cdc37delta (deletion, microscopy) PMID:20473289; cdc37delta (deletion, microscopy) PMID:23697806
- cdc4: cdc4delta (deletion, microscopy) PMID:20473289; cdc4delta (deletion, microscopy) PMID:23697806; cdc4delta (deletion, microscopy) PMID:7622565; 16 more
- cdc42: cdc42delta (deletion, microscopy) PMID:20473289; cdc42delta (deletion, microscopy) PMID:23697806; cdc42-mCherrySW-noCAAX (partial_amino_acid_deletion, Not assayed or wild type, cell growth assay) PMID:25837586
- cdc45: sna41-1 (unknown, Not assayed or wild type, cell growth assay) PMID:12006645; cdc45delta (deletion, microscopy) PMID:20473289; cdc45delta (deletion, microscopy) PMID:23697806; 2 more
- cdc48: cdc48-353 (amino_acid_mutation, Overexpression, cell growth assay) PMID:35320724; cdc48-353 (amino_acid_mutation, Not assayed or wild type, cell growth assay) PMID:35320724; cdc48delta (deletion, microscopy) PMID:20473289; 1 more
- cdc5: cdc5-120 (unknown, Not assayed or wild type, cell growth assay) PMID:8313892; cdc5delta (deletion, microscopy) PMID:20473289; cdc5delta (deletion, microscopy) PMID:23697806
- cdc6: cdc6-C1043A (amino_acid_mutation, Not assayed or wild type, cell growth assay) PMID:15173383; pol3-T2 (fusion_or_chimera, Not assayed or wild type, cell growth assay) PMID:15173383; cdc6-C1058S (amino_acid_mutation, Not assayed or wild type, cell growth assay) PMID:15173383; 11 more
- cdc7: cdc7-144 (unknown, Not assayed or wild type, cell growth assay) PMID:9649519; cdc7-SB8 (unknown, Not assayed or wild type, cell growth assay) PMID:9649519; cdc7-101 (unknown, Not assayed or wild type, cell growth assay) PMID:9649519; 20 more
- cdc8: cdc8-382 (unknown, Not assayed or wild type, cell growth assay) PMID:8834798; cdc8-C7 (unknown, Not assayed or wild type, cell growth assay) PMID:9649519; cdc8-A7 (unknown, Not assayed or wild type, cell growth assay) PMID:9649519; 4 more
- cdh1: cdh1delta (deletion, microscopy) PMID:20473289; cdh1delta (deletion, microscopy) PMID:23697806
- cdk9: cdk9delta (deletion, microscopy) PMID:20473289; cdk9delta (deletion, microscopy) PMID:23697806; cdk9delta (deletion, Other) PMID:16428435; 1 more
- cdr2: cdr2+ (wild_type, Overexpression, cell growth assay) PMID:9843577
- cdt1: cdt1delta (deletion, microscopy) PMID:20473289; cdt1delta (deletion, microscopy) PMID:23697806; cdt1delta (deletion, cell growth assay) PMID:12618370; 1 more
- ceg1: ceg1delta (deletion, microscopy) PMID:20473289; ceg1delta (deletion, microscopy) PMID:23697806; ceg1delta (deletion, cell growth assay) PMID:11737862; 6 more
- cek1: cek1+ (wild_type, Overexpression, cell growth assay) PMID:21340088
- cem1 (3-oxoacyl-): cem1delta (deletion, microscopy) PMID:20473289; cem1delta (deletion, microscopy) PMID:23697806
- ceo2: ceo2delta (deletion, microscopy) PMID:20473289; ceo2delta (deletion, microscopy) PMID:23697806
- ceo5: ttc27delta (deletion, microscopy) PMID:20473289; ttc27delta (deletion, microscopy) PMID:23697806
- cft1: cft1delta (deletion, microscopy) PMID:20473289; cft1delta (deletion, microscopy) PMID:23697806
- cft2: cft2delta (deletion, microscopy) PMID:20473289; cft2delta (deletion, microscopy) PMID:23697806
- chc1: chc1delta (deletion, microscopy) PMID:20473289; chc1delta (deletion, microscopy) PMID:23697806
- chk1: chk1+ (wild_type, Overexpression, cell growth assay) PMID:21340088
- cia2: cia2delta (deletion, microscopy) PMID:20473289; cia2delta (deletion, microscopy) PMID:23697806
- cid13: cid13+ (wild_type, Overexpression, cell growth assay) PMID:21340088
- cid14: cid14+ (wild_type, Overexpression, cell growth assay) PMID:21340088
- cis4: cis4-1 (unknown, Not assayed or wild type, cell growth assay) PMID:24454826; cis4delta (deletion, cell growth assay) PMID:24454826
- cka1: orb5-19 (unknown, Not assayed or wild type, cell growth assay) PMID:8187760; cka1delta (deletion, microscopy) PMID:20473289; cka1delta (deletion, microscopy) PMID:23697806
- ckb1: ckb1::ura4+ (disruption, Null, cell growth assay) PMID:8264625
- ckn1: ckn1delta (deletion, microscopy) PMID:20473289; ckn1delta (deletion, microscopy) PMID:23697806
- clc1: clc1delta (deletion, microscopy) PMID:20473289; clc1delta (deletion, microscopy) PMID:23697806
- clr6: clr6-1 (amino_acid_mutation, Not assayed or wild type, cell growth assay) PMID:17450151; clr6-1 (amino_acid_mutation, Not assayed or wild type, cell growth assay) PMID:33511417; clr6delta (deletion, microscopy) PMID:20473289; 2 more
- cmk2: cmk2+ (wild_type, Overexpression, cell growth assay) PMID:12135745
- cmr2: cmr2+ (wild_type, Overexpression, cell growth assay) PMID:21340088
- cnd1: cnd1-L685P (amino_acid_mutation, Not assayed or wild type, cell growth assay) PMID:25764183; cnd1-L331P (amino_acid_mutation, Not assayed or wild type, cell growth assay) PMID:31072933; cnd1delta (deletion, microscopy) PMID:20473289; 6 more
- cnd2: cnd2delta (deletion, microscopy) PMID:20473289; cnd2delta (deletion, microscopy) PMID:23697806; cnd2-A708V (amino_acid_mutation, Not assayed or wild type, cell growth assay) PMID:25764183; 2 more
- cnd3: cnd3-W717R (amino_acid_mutation, Not assayed or wild type, cell growth assay) PMID:25764183; cnd3-Y669N (amino_acid_mutation, Not assayed or wild type, cell growth assay) PMID:25764183; cnd3::ura4+ (disruption, Not assayed or wild type, cell growth assay) PMID:10485849; 10 more
- cnl2: cnl2delta (deletion, microscopy) PMID:20473289; cnl2delta (deletion, microscopy) PMID:23697806
- cnp1 (centromere-specific histone H3 CENP-A): cnp1delta (deletion, microscopy) PMID:20473289; cnp1delta (deletion, microscopy) PMID:23697806; cnp1-deltaN(1-20) (partial_amino_acid_deletion, Not assayed or wild type, cell growth assay) PMID:25619765
- cnp20: cnp20delta (deletion, microscopy) PMID:20473289; cnp20delta (deletion, microscopy) PMID:23697806; cnp20delta (deletion, cell growth assay) PMID:19758558
- cns1: cns1delta (deletion, microscopy) PMID:20473289; cns1delta (deletion, microscopy) PMID:23697806
- cnx1: cnx1delta (deletion, microscopy) PMID:20473289; cnx1delta (deletion, microscopy) PMID:23697806; cnx1delta (deletion, cell growth assay) PMID:7621821
- cog1: cog1delta (deletion, microscopy) PMID:20473289; cog1delta (deletion, microscopy) PMID:23697806
- cog2: cog2delta (deletion, microscopy) PMID:20473289; cog2delta (deletion, microscopy) PMID:23697806
- cog3: cog3delta (deletion, microscopy) PMID:20473289; cog3delta (deletion, microscopy) PMID:23697806
- cog4: cog4delta (deletion, microscopy) PMID:20473289; cog4delta (deletion, microscopy) PMID:23697806
- cog5: cog5delta (deletion, microscopy) PMID:20473289; cog5delta (deletion, microscopy) PMID:23697806
- cog6: cog6delta (deletion, microscopy) PMID:20473289; cog6delta (deletion, microscopy) PMID:23697806
- cog8: cog8delta (deletion, microscopy) PMID:20473289; cog8delta (deletion, microscopy) PMID:23697806
- cop1: cop1delta (deletion, microscopy) PMID:20473289; cop1delta (deletion, microscopy) PMID:23697806
- coq12: coq12delta (deletion, cell growth assay) PMID:37156397
- coq3: coq3delta (deletion, cell growth assay) PMID:37156397; coq3delta (deletion, cell growth assay) PMID:24911838
- coq4: coq4delta (deletion, cell growth assay) PMID:37156397; coq4delta (deletion, cell growth assay) PMID:24911838
- coq5: coq5delta (deletion, cell growth assay) PMID:37156397; coq5delta (deletion, cell growth assay) PMID:24911838
- coq6: coq6delta (deletion, cell growth assay) PMID:37156397; coq6delta (deletion, cell growth assay) PMID:24911838
- coq7 (ubiquinone biosynthesis protein Coq7): coq7delta (deletion, cell growth assay) PMID:18808426; coq7delta (deletion, cell growth assay) PMID:37156397; coq7delta (deletion, cell growth assay) PMID:24911838
- coq8: coq8delta (deletion, cell growth assay) PMID:23555823; coq8delta (deletion, cell growth assay) PMID:14695938; coq8delta (deletion, cell growth assay) PMID:21818608; 4 more
- coq9: coq9delta (deletion, cell growth assay) PMID:37156397; coq9delta (deletion, cell growth assay) PMID:24911838
- crb3: crb3delta (deletion, microscopy) PMID:20473289; crb3delta (deletion, microscopy) PMID:23697806
- crd1: crd1delta (deletion, microscopy) PMID:20473289; crd1delta (deletion, microscopy) PMID:23697806; crd1delta (deletion, cell growth assay) PMID:29958934
- crm1 (karyopherin/importin beta family nuclear export signal receptor Crm1): crm1+ (wild_type, Overexpression, cell growth assay) PMID:21340088; crm1delta (deletion, microscopy) PMID:20473289; crm1delta (deletion, microscopy) PMID:23697806; 1 more
- csc1: csc1-GFP-ppc89-GBP (fusion_or_chimera, Not assayed or wild type, cell growth assay) PMID:38865179; csc1-GFP-sid4-GBP (fusion_or_chimera, Not assayed or wild type, cell growth assay) PMID:38865179; csc1-R31A-GFP-pcp89-GBP (fusion_or_chimera, Not assayed or wild type, cell growth assay) PMID:38865179
- css1: css1delta (deletion, cell growth assay) PMID:11514435; css1-2 (amino_acid_mutation, Not assayed or wild type, microscopy) PMID:11514435; css1-3 (amino_acid_mutation, Knockdown, cell growth assay) PMID:37792890
- cti1: cti1delta (deletion, cell growth assay) PMID:15148393
- cts1: cts1delta (deletion, microscopy) PMID:20473289; cts1delta (deletion, microscopy) PMID:23697806
- cul1: cul1delta (deletion, microscopy) PMID:20473289; cul1delta (deletion, microscopy) PMID:23697806; cul1delta (deletion, cell growth assay) PMID:9990507
- cul4: cul4delta (deletion, microscopy) PMID:23697806
- cup1: cup1delta (deletion, microscopy) PMID:20473289; cup1delta (deletion, microscopy) PMID:23697806

Phenotype: inviable vegetative cell population
A cell population phenotype in which all cells in the population are inviable in the vegetative growth phase of the life cycle.
Identifier: FYPO:0002061
Synonyms: inviable cell population during vegetative growth; lethal in vegetative cell population
Parent terms: is a inviable cell population
